microRNA set: UQCRB
Species: Homo sapiens
Database: miEAA, NPInter mature

microRNAs (29):
- hsa-miR-10b-3p
- hsa-miR-125a-3p
- hsa-miR-128-3p
- hsa-miR-148a-3p
- hsa-miR-148b-3p
- hsa-miR-152-3p
- hsa-miR-190a-5p
- hsa-miR-190b-5p
- hsa-miR-1912-3p
- hsa-miR-1914-3p
- hsa-miR-30a-3p
- hsa-miR-30b-3p
- hsa-miR-30c-1-3p
- hsa-miR-30d-3p
- hsa-miR-30e-3p
- hsa-miR-3120-3p
- hsa-miR-3130-3p
- hsa-miR-3200-3p
- hsa-miR-376a-5p
- hsa-miR-511-5p
- hsa-miR-548a-5p
- hsa-miR-548b-3p
- hsa-miR-548c-3p
- hsa-miR-548d-3p
- hsa-miR-548h-5p
- hsa-miR-548i
- hsa-miR-548j-5p
- hsa-miR-548w
- hsa-miR-559
